spermatogenic failure 70
Homo sapiens, Rat Genome Database disease ontology annotations

A spermatogenic failure characterized by azoospermia or sperm immotility and necrozoospermia that has material basis in homozygous mutation in the PDHA2 gene on chromosome 4q22.3.

Identifier: DOID:0070569
Synonyms: SPGF70
Parent terms: is a autosomal recessive disease; is a spermatogenic failure
Evidence codes: IAGP association of genotype and phenotype

Genes annotated directly (1):
- PDHA2 (pyruvate dehydrogenase E1 subunit alpha 2): IAGP from OMIM; IAGP from ClinVar PMID:25741868
